Organism: Homo sapiens
Source: Gene Ontology annotations
Aspect: biological process
Evidence codes: ISS sequence or structural similarity

Genes annotated directly (2):
- FLT3 (fms related receptor tyrosine kinase 3): involved in, ISS
- MLF1 (myeloid leukemia factor 1): involved in, ISS

GO term: myeloid progenitor cell differentiation
The process in which a precursor cell type acquires the specialized features of a myeloid progenitor cell. Myeloid progenitor cells include progenitor cells for any of the myeloid lineages.
Identifier: GO:0002318
Parent terms: is a hematopoietic progenitor cell differentiation
